endothelial cell apoptotic process (GO:0072577)
Homo sapiens, miEAA, GO Annotations indirect mature

microRNAs (148):
hsa-let-7b-5p hsa-let-7c-5p hsa-let-7e-5p hsa-miR-100-3p hsa-miR-100-5p hsa-miR-103a-2-5p hsa-miR-106a-5p hsa-miR-106b-5p hsa-miR-10a-5p hsa-miR-1229-5p hsa-miR-1255a hsa-miR-1255b-5p hsa-miR-125b-1-3p hsa-miR-1260b hsa-miR-128-3p hsa-miR-129-5p hsa-miR-1293 hsa-miR-1304-3p hsa-miR-130a-3p hsa-miR-135a-5p hsa-miR-135b-5p hsa-miR-153-3p hsa-miR-17-5p hsa-miR-181a-5p hsa-miR-181b-5p
hsa-miR-181c-5p hsa-miR-181d-5p hsa-miR-18a-3p hsa-miR-192-5p hsa-miR-194-5p hsa-miR-197-5p hsa-miR-19a-3p hsa-miR-19b-3p hsa-miR-20a-5p hsa-miR-20b-5p hsa-miR-21-5p hsa-miR-215-5p hsa-miR-26b-5p hsa-miR-27a-3p hsa-miR-27b-3p hsa-miR-302b-5p hsa-miR-302c-3p hsa-miR-302d-5p hsa-miR-3065-5p hsa-miR-3132 hsa-miR-3144-5p hsa-miR-3163 hsa-miR-3191-3p hsa-miR-3194-3p hsa-miR-32-5p
hsa-miR-326 hsa-miR-330-5p hsa-miR-338-3p hsa-miR-34a-5p hsa-miR-3529-3p hsa-miR-3615 hsa-miR-3616-5p hsa-miR-363-5p hsa-miR-3655 hsa-miR-3681-5p hsa-miR-3907 hsa-miR-4257 hsa-miR-4433b-5p hsa-miR-4483 hsa-miR-452-5p hsa-miR-4646-3p hsa-miR-4651 hsa-miR-4652-5p hsa-miR-4667-5p hsa-miR-4676-3p hsa-miR-4693-5p hsa-miR-4700-5p hsa-miR-4716-5p hsa-miR-4762-5p hsa-miR-4772-3p
hsa-miR-484 hsa-miR-490-5p hsa-miR-5004-5p hsa-miR-503-3p hsa-miR-519d-3p hsa-miR-520d-5p hsa-miR-524-5p hsa-miR-548aa hsa-miR-548ac hsa-miR-548ae-3p hsa-miR-548ah-3p hsa-miR-548aj-3p hsa-miR-548am-3p hsa-miR-548ao-5p hsa-miR-548ap-3p hsa-miR-548aq-3p hsa-miR-548ax hsa-miR-548bb-3p hsa-miR-548c-3p hsa-miR-548d-3p hsa-miR-548e-5p hsa-miR-548h-3p hsa-miR-548j-3p hsa-miR-548t-3p hsa-miR-548x-3p
hsa-miR-548z hsa-miR-550b-3p hsa-miR-5585-5p hsa-miR-5689 hsa-miR-5691 hsa-miR-573 hsa-miR-590-3p hsa-miR-608 hsa-miR-6080 hsa-miR-615-3p hsa-miR-637 hsa-miR-6732-5p hsa-miR-6736-3p hsa-miR-6744-5p hsa-miR-6745 hsa-miR-6748-5p hsa-miR-6752-5p hsa-miR-6756-5p hsa-miR-6766-5p hsa-miR-6769a-5p hsa-miR-6769b-5p hsa-miR-6787-3p hsa-miR-6800-3p hsa-miR-6805-3p hsa-miR-6810-5p
hsa-miR-6842-5p hsa-miR-6847-5p hsa-miR-6849-5p hsa-miR-6890-3p hsa-miR-6894-5p hsa-miR-7-1-3p hsa-miR-7-2-3p hsa-miR-7-5p hsa-miR-7110-5p hsa-miR-7154-3p hsa-miR-7155-5p hsa-miR-765 hsa-miR-766-5p hsa-miR-7847-3p hsa-miR-8065 hsa-miR-8089 hsa-miR-877-3p hsa-miR-892c-3p hsa-miR-92a-3p hsa-miR-92b-3p hsa-miR-93-3p hsa-miR-93-5p hsa-miR-98-5p
